protein branched polyubiquitination
Homo sapiens, Gene Ontology annotations

A protein ubiquitination process in which ubiquitin monomers are attached to a protein, and then ubiquitin polymers are formed by linkages between lysine residues at various positions of the ubiquitin monomers, forming branched linkages, such as K11/K48- or K11/K63-linked chains.

Identifier: GO:0141198
Parent terms: is a protein polyubiquitination
Aspect: biological process
Evidence codes: IDA direct assay

Genes annotated directly (19):
- ITCH (itchy E3 ubiquitin protein ligase): involved in, IDA PMID:29378950
- ANAPC16 (anaphase promoting complex subunit 16): involved in, IDA PMID:29033132
- ANAPC7 (anaphase promoting complex subunit 7): involved in, IDA PMID:29033132
- CDC26 (cell division cycle 26): involved in, IDA PMID:29033132
- CDC16 (cell division cycle 16): involved in, IDA PMID:29033132
- UBR4 (ubiquitin protein ligase E3 component n-recognin 4): involved in, IDA PMID:29033132
- TRAF6 (TNF receptor associated factor 6): involved in, IDA PMID:27746020
- HUWE1 (HECT, UBA and WWE domain containing E3 ubiquitin protein ligase 1): involved in, IDA PMID:27746020
- ANAPC11 (anaphase promoting complex subunit 11): involved in, IDA PMID:29033132
- ANAPC15 (anaphase promoting complex subunit 15): involved in, IDA PMID:29033132
- ANAPC4 (anaphase promoting complex subunit 4): involved in, IDA PMID:29033132
- ANAPC1 (anaphase promoting complex subunit 1): involved in, IDA PMID:29033132
- ANAPC13 (anaphase promoting complex subunit 13): involved in, IDA PMID:29033132
- ANAPC2 (anaphase promoting complex subunit 2): involved in, IDA PMID:29033132
- ANAPC5 (anaphase promoting complex subunit 5): involved in, IDA PMID:29033132
- ANAPC10 (anaphase promoting complex subunit 10): involved in, IDA PMID:29033132
- CDC27 (cell division cycle 27): involved in, IDA PMID:29033132
- UBR5 (ubiquitin protein ligase E3 component n-recognin 5): involved in, IDA PMID:29033132; IDA PMID:29378950
- CDC23 (cell division cycle 23): involved in, IDA PMID:29033132
